distal arthrogryposis type 12
Rattus norvegicus, Rat Genome Database disease ontology annotations

A distal arthrogryposis characterized bycongenital contractures, primarily affecting the small joints of the fingers and toes and that has material basis in homozygous mutation in the ADAMTS15 gene on chromosome 11q24.3.

Identifier: DOID:0061365
Synonyms: DA12
Parent terms: is a distal arthrogryposis; is a autosomal recessive disease
Evidence codes: ISO sequence orthology

Genes annotated directly (1):
- Adamts15 (ADAM metallopeptidase with thrombospondin type 1 motif, 15): ISO from OMIM; ISO from ClinVar PMID:25741868
